Disease: atrial heart septal defect 7
Species: Rattus norvegicus
Database: Rat Genome Database disease ontology annotations
Description: An atrial heart septal defect that has material basis in heterozygous mutation in the NKX2-5 gene on chromosome 5q35.
Identifier: DOID:0110112
Synonyms: ASD7; ASD with or without atrioventricular conduction defects; ATRIAL SEPTAL DEFECT 7; ATRIAL SEPTAL DEFECT 7 WITH OR WITHOUT ATRIOVENTRICULAR CONDUCTION DEFECTS; atrial septal defect 7, with or without AV conduction defects; atrial septal defect-atrioventricular conduction defects syndrome
Parent terms: is a autosomal dominant disease; is a atrioventricular block; is a atrial heart septal defect; is a Atrial Septal Defect with Atrioventricular Conduction Defects
Evidence codes: ISO sequence orthology; ISS sequence or structural similarity

Genes annotated directly (1):
- Nkx2-5 (NK2 homeobox 5): ISO from OMIM; ISO from ClinVar PMID:10587520; ISS from MouseDO
